tumor necrosis factor receptor binding
Bos taurus, Gene Ontology annotations

Binding to a tumor necrosis factor receptor.

Identifier: GO:0005164
Synonyms: TNF receptor binding
Parent terms: is a tumor necrosis factor receptor superfamily binding
Aspect: molecular function
Evidence codes: IBA biological aspect of ancestor; IEA electronic annotation

Genes annotated directly (1):
- TRAF2 (TNF receptor associated factor 2): enables, IEA; IBA

Genes annotated directly: enables, IEA (22):
- TNFSF18 (TNF superfamily member 18)
- TNFSF10 (TNF superfamily member 10)
- TNFSF4 (TNF superfamily member 4)
- TNFSF14 (TNF superfamily member 14)
- TNFSF15 (TNF superfamily member 15)
- TRAF6 (TNF receptor associated factor 6)
- CD40LG (CD40 ligand)
- TRAF1 (TNF receptor associated factor 1)
- TNFSF8 (TNF superfamily member 8)
- TNFSF12 (TNF superfamily member 12)
- LTB (lymphotoxin beta)
- TNFSF13B (TNF superfamily member 13b)
- LTA (lymphotoxin alpha)
- TNFSF9 (TNF superfamily member 9)
- TNF (tumor necrosis factor)
- FASLG (Fas ligand)
- TNFSF11 (TNF superfamily member 11)
- EDA (ectodysplasin A)
- TNFSF13 (TNF superfamily member 13)
- TRAF3 (TNF receptor associated factor 3)
- TRAF5 (TNF receptor associated factor 5)
- CD70 (CD70 molecule)
